ªñNp63ª┴
Homo sapiens, LncTarD

Positively regulated targets (1):
- PART1 (prostate androgen-regulated transcript 1): Cervical cancer, cell proliferation(-);cell migration(-);cell invasion(-); PMID 32920922

Negatively regulated targets (1):
- MIR17HG (miR-17-92a-1 cluster host gene): Cervical cancer, cell proliferation(+);cell migration(+);cell invasion(+); PMID 32920922
